CR1
Homo sapiens, Harmonizome dataset Pathway Commons Protein-Protein Interactions

complement component (3b/4b) receptor 1 (Knops blood group). This gene is a member of the receptors of complement activation (RCA) family and is located in the 'cluster RCA' region of chromosome 1. The gene encodes a monomeric single-pass type I membrane glycoprotein found on erythrocytes, leukocytes, glomerular podocytes, and splenic follicular dendritic cells. The Knops blood group system is a system of antigens located on this protein. The protein mediates cellular binding to particles and immune complexes that have activated complement. Decreases in expression of this protein and/or mutations in its gene have been associated with gallbladder carcinomas, mesangiocapillary glomerulonephritis, systemic lupus erythematosus and sarcoidosis. Mutations in this gene have also been associated with a reduction in Plasmodium falciparum rosetting, conferring protection against severe malaria. Alternate allele-specific splice variants, encoding different isoforms, have been characterized. Additional allele specific isoforms, including a secreted form, have been described but have not been fully characterized. [provided by RefSeq, Jul 2008] (NCBI Entrez Gene Database, 1378)

Link: http://www.ncbi.nlm.nih.gov/gene/1378
Set type: interacting protein
Association: protein-protein associations from low-throughput or high-throughput protein-protein interaction data
Measurement: association by data aggregation

Genes (10):
- C1QA (complement C1q A chain)
- C3 (complement C3)
- C4A (complement C4A (Chido/Rodgers blood group))
- C4B (complement C4B (Chido/Rodgers blood group))
- CD55 (CD55 molecule (Cromer blood group))
- CFB (complement factor B)
- CFH (complement factor H)
- CFP (complement factor properdin)
- CR2 (complement C3d receptor 2)
- FUT4 (fucosyltransferase 4)
